# KIT

Organism: Homo sapiens
Source: Harmonizome dataset PhosphoSitePlus Substrates of Kinases
Set type: kinase
Association: substrate-kinase associations from low-throughput or high-throughput phosphoproteomics data
Measurement: association by data aggregation

v-kit Hardy-Zuckerman 4 feline sarcoma viral oncogene homolog. This gene encodes the human homolog of the proto-oncogene c-kit. C-kit was first identified as the cellular homolog of the feline sarcoma viral oncogene v-kit. This protein is a type 3 transmembrane receptor for MGF (mast cell growth factor, also known as stem cell factor). Mutations in this gene are associated with gastrointestinal stromal tumors, mast cell disease, acute myelogenous lukemia, and piebaldism. Multiple transcript variants encoding different isoforms have been found for this gene. [provided by RefSeq, Jul 2008] (NCBI Entrez Gene Database, 3815)

Genes (2):
- KIT (KIT proto-oncogene, receptor tyrosine kinase)
- LAT2 (linker for activation of T cells family member 2)

Link: http://www.ncbi.nlm.nih.gov/gene/3815
